Organism: Gallus gallus
Source: Gene Ontology annotations
Aspect: biological process
Evidence codes: IEA electronic annotation

Genes annotated directly (1):
- CDH2 (cadherin 2): involved in, IEA

GO term: regulation of postsynaptic density protein 95 clustering
Any process that modulates the frequency, rate or extent of postsynaptic density protein 95 clustering.
Identifier: GO:1902897
Synonyms: regulation of Dlg4 clustering; regulation of post-synaptic density protein 95 clustering; regulation of PSD-95 clustering
Parent terms: is a regulation of protein localization to membrane; is a regulation of postsynaptic density organization
Regulates: regulates postsynaptic density protein 95 clustering
